Organism: Homo sapiens
Source: ChEA3 tissue library, fibroblast
Content: genes co-expressed with the factor in samples of this tissue

Co-expressed genes (300):
TSHZ2, REV3L, SMARCA2, SERPING1, FAT4, ECM2, MXRA5, LAMA4, CDR1, NCOA1, GAS7, SBF2, RORA, TRPS1, SYNE1, NRXN2, C1S, KIF26B, SHOX2, ANK2, PDGFRB, AEBP1, TWIST1, LSAMP, GAD1,
HR, SULF2, KBTBD11, PDZRN3, KLF9, C1R, PIK3R1, ARHGAP26, FAM20A, EVL, PDGFRA, SERPINF1, GRIA3, KIDINS220, DCLK1, GUCY1A2, CDH11, GUCY1A1, GASK1B, DOK6, IL1R1, PI15, CRY2, PNRC1, TGFB3,
NBEA, THRA, ASH1L, DNM1, CPE, FOXK1, CHST11, VPS13C, UTRN, ATXN1, POU2AF2, PTPN13, CTSO, MTUS1, SLIT3, DTX1, ZC3H6, ARHGAP12, FKBP9, IGF1, MYCBP2, BRINP1, PLEKHG1, HIVEP2, BOC,
GAS1, PRICKLE2, C1RL, KMT2C, RCAN2, ZBTB4, GUCY1B1, HERC1, RIMBP2, ROBO1, SPTBN1, FBLN2, FMOD, ADGRD1, COL3A1, MAP2, VSTM4, BLTP1, FBXL7, TTBK1, NCAM2, CXCL12, PARD3B, LCP2, NCAM1,
LDLRAD4, TENM4, FZD1, AXIN2, DHRS3, GPRIN3, CNTN1, OLFML2B, COL15A1, MFAP4, DDR2, FAM168A, GRIA2, RNF150, OSR2, THBS2, PBX1, ANGPTL2, PRKG1, TRIM9, CSRNP3, TSHZ1, EHBP1, TMTC2, GRM5,
THSD7A, MYT1L, SNAP25, PRRX1, YPEL2, ABCA6, PDE4DIP, RRAGD, SESN3, PRSS12, RARB, TRIL, IRS2, PRDM2, PTGFRN, GPNMB, CREBRF, DOCK3, MYO1D, DAAM2, ZHX2, DUSP26, PLA2R1, SH3PXD2B, KLHL24,
MIA3, LRP3, KIF5C, INSYN1, SPON1, LUM, COL21A1, DLX1, TCP11L2, TCF4, BMERB1, CYBRD1, CH25H, CEBPD, ANGPTL1, ATP9A, RNF144A, MXI1, H6PD, MAP3K10, WNT11, NR1D1, PTEN, GRID1, PNMA8B,
CDON, ALPK1, PTGFR, TXLNB, VPS13D, SNAP91, IRX5, GPR153, GBP2, IRF8, XPC, CEP85L, MLLT6, DICER1, ADGRA2, LRP1, BMF, ADGRB3, ZCCHC24, ENPEP, LAMA2, CPNE4, PER1, SLC7A14, GRIA1,
ZNF436, PLXNC1, NBL1, FOXO3, ANTXR1, SNX29, TMOD2, SLC4A10, SLAMF8, PKD1P1, HIPK3, DCN, HLF, GLI3, EGFL6, PDE3A, STMN4, TMEM119, TRGV2, RUFY3, C4A, CXCL9, LRP1B, PEAK1, NSG2,
PCSK1N, IL4, APOL6, THRB, ZNF609, SMARCC2, JDP2, PDGFD, RP11-958N24.1, KRTAP21-4P, TMEM229B, TGFBR3, SVEP1, TAS2R63P, MPDZ, MAF, JMY, EGR3, TRANK1, KDM6B, APBB1, ADAMTS10, SECISBP2L, LRIG3, CYP7B1,
CBX6, VDR, BCL2L1, ASTN1, MFAP2, PLXDC1, SPARCL1, HMCN1, WBP1L, ABCC9, LMCD1, RPL23AP84, DLX2, UBD, EPHB3, OR2I1, COL6A6, CIMAP1B, ARHGEF3, MAN1A1, HOXA10, BRINP2, CACNA1C, ADAMTS2, WIPF1,
PLCL1, ARAP1, CYCSP40, ARHGAP20, SYBU, AKAP11, DUSP8, HEPH, PPFIA2, C1QTNF6, COL8A2, SCAF8, SPG11, CTD-2619J13.1, MN1, ADAM33, PTH1R, AKAP13, APOL3, ZNF385D, FYN, PTMAP6, PPARGC1A, PLXNA4, ZFAT

Transcription factor: SETBP1 (SET binding protein 1)
